# YieP iModulon

Organism: Escherichia coli K-12 MG1655
Source: iModulonDB, dataset modulome
Method: independent component analysis of an RNA expression compendium
Expression variance explained: 0.14%

Member genes:
- ykgE (b0306): putative lactate utilization oxidoreductase YkgE [Energy production and conversion]
- ykgF (b0307): putative amino acid dehydrogenase with NAD(P)-binding domain and ferridoxin-like domain [Energy production and conversion]
- ykgG (b0308): DUF162 domain-containing lactate utilization protein YkgG [Function unknown]
- ldhA (b1380): D-lactate dehydrogenase [Energy production and conversion]
- yohJ (b2141): PF03788 family membrane protein YohJ [Function unknown]
- yohK (b2142): PF04712 family membrane protein YohK [Cell wall/membrane/envelope biogenesis]
- cdd (b2143): cytidine/deoxycytidine deaminase [Nucleotide transport and metabolism]
- adiY (b4116): DNA-binding transcriptional activator AdiY [Transcription]

Regulator: YieP
Function: Cellular membrane synthesis and stress response, 3-hydroxypropanoate tolerance
Category: Envelope Stress
Overlap with the known regulon: precision 75%, recall 100%
